Pituitary Gland Enlarged
Homo sapiens, Harmonizome dataset DisGeNET Gene-Disease Associations

Link: https://www.disgenet.org/browser/0/1/0/C0342422
Set type: disease
Association: gene-disease associations curated from genetic association studies
Measurement: genetic association by data aggregation from genome-wide association and other genetic association studies

Genes (8):
- BRAF (B-Raf proto-oncogene, serine/threonine kinase)
- CDH23 (cadherin related 23)
- CTNNB1 (catenin beta 1)
- NF2 (NF2, moesin-ezrin-radixin like (MERLIN) tumor suppressor)
- PDGFB (platelet derived growth factor subunit B)
- PROP1 (PROP paired-like homeobox 1)
- SMARCB1 (SWI/SNF related BAF chromatin remodeling complex subunit B1)
- SUFU (SUFU negative regulator of hedgehog signaling)
